chemokine binding
Homo sapiens, Harmonizome dataset GO Molecular Function Annotations 2015

Interacting selectively and non-covalently with a chemokine. Chemokines are a family of small chemotactic cytokines; their name is derived from their ability to induce directed chemotaxis in nearby responsive cells. All chemokines possess a number of conserved cysteine residues involved in intramolecular disulfide bond formation. Some chemokines are considered pro-inflammatory and can be induced during an immune response to recruit cells of the immune system to a site of infection, while others are considered homeostatic and are involved in controlling the migration of cells during normal processes of tissue maintenance or development. Chemokines are found in all vertebrates, some viruses and some bacteria. (Gene Ontology, GO_0019956)

Link: http://amigo.geneontology.org/amigo/term/GO:0019956
Set type: molecular function

Genes (13):
- PLP2 (proteolipid protein 2)
- ACKR2 (atypical chemokine receptor 2)
- CXCR2 (C-X-C motif chemokine receptor 2)
- ZFP36 (ZFP36 zinc finger CCCH-type)
- CXCR1 (C-X-C motif chemokine receptor 1)
- ACKR1 (atypical chemokine receptor 1 (Duffy blood group))
- CCR7 (C-C motif chemokine receptor 7)
- A2M (alpha-2-macroglobulin)
- CCR5 (C-C motif chemokine receptor 5)
- CCR1 (C-C motif chemokine receptor 1)
- ACKR4 (atypical chemokine receptor 4)
- CXCR3 (C-X-C motif chemokine receptor 3)
- ACKR3 (atypical chemokine receptor 3)
